Relations of Homo sapiens BICC1 in MSigDB transcription factor motif sets, through Pathway Commons

BICC1 has its expression controlled by PPARA [PMID 19710929].